Organism: Drosophila melanogaster
Source: FlyEnrichr library GO Biological Process 2018
Set type: genes annotated to a Gene Ontology biological process

Genes (28):
Pcl, grh, Rnp4F, ind, Dronc, cas, hkb, eve, ems, sad, hth, Notum, Rac1, mira, Ptp4E, noc, Ced-12, oc, exex, vn, mmy, E2f1, foi, Ror, htl,
alpha-Spec, cib, sim

Gene list: lbl
